# type iii polyketide synthase complex

Organism: Homo sapiens
Source: Harmonizome dataset COMPARTMENTS Text-mining Protein Localization Evidence Scores
Set type: cellular component
Association: protein-cellular component associations from automated text-mining of biomedical literature
Measurement: association by text-mining

A polyketide synthase complex that consists of two identical ketosynthase polypeptides. (Gene Ontology, GO_0034083)

Genes (10):
- MED12 (mediator complex subunit 12)
- PRAMEF9 (PRAME family member 9)
- SLURP1 (secreted LY6/PLAUR domain containing 1)
- FASN (fatty acid synthase)
- NDUFAB1 (NADH:ubiquinone oxidoreductase subunit AB1)
- ARAF (A-Raf proto-oncogene, serine/threonine kinase)
- COASY (Coenzyme A synthase)
- FDXR (ferredoxin reductase)
- DSG1 (desmoglein 1)
- ERBB3 (erb-b2 receptor tyrosine kinase 3)
